Organism: Drosophila melanogaster
Source: Alliance of Genome Resources disease annotations
Evidence codes: IEA electronic annotation

Associated genes (9):
- Cyp12a4 (Cytochrome P450 12a4): implicated via orthology, IEA based on CYP24A1 (Hsa)
- Cyp12a5 (Cytochrome P450 12a5): implicated via orthology, IEA based on CYP24A1 (Hsa)
- Cyp12b2 (Cytochrome P450 12b2): implicated via orthology, IEA based on CYP24A1 (Hsa)
- Cyp12c1 (Cytochrome P450 12c1): implicated via orthology, IEA based on CYP24A1 (Hsa)
- Cyp12d1-d (Cytochrome P450 12d1 distal): implicated via orthology, IEA based on CYP24A1 (Hsa)
- Cyp12d1-p (Cytochrome P450 12d1 proximal): implicated via orthology, IEA based on CYP24A1 (Hsa)
- Cyp12e1 (Cytochrome P450 12e1): implicated via orthology, IEA based on CYP24A1 (Hsa)
- Cyp301a1 (Cytochrome P450 301a1): implicated via orthology, IEA based on CYP24A1 (Hsa)
- Cyp49a1 (Cytochrome P450 49a1): implicated via orthology, IEA based on CYP24A1 (Hsa)

Disease: infantile hypercalcemia 1
A hypercalcemia that has material basis in homozygous or compound heterozygous mutation in the CYP24A1 gene on chromosome 20q13.
Identifier: DOID:0061136
Synonyms: HCINF1; Idiopathic Hypercalcemia of Infancy
Parent terms: is a autosomal recessive disease; is a inherited metabolic disorder; is a Infantile Hypercalcemia
